Gene set: Angiosarcoma of the liver
Species: Homo sapiens
Database: Enrichr library Rare Diseases AutoRIF ARCHS4 Predictions
Set type: genes associated with a disease
Resource: https://amp.pharm.mssm.edu/geneshot/

Genes (200):
A2M, ABCC1, ABCD1, ABL1, ACIN1, ACTN4, ADIPOR2, AGT, AKT1, AKT1S1, ALB, ALDH4A1, AMBP, ANAPC2, ANKRD52, ANO6, AP3D1, APH1A, APLP2, APOH, ARFGAP1, ARHGEF11, ASGR2, ATRN, ATXN2L,
BAG6, BCAR1, BLTP2, C2, C3, C4A, C8A, CALR, CARM1, CCAR2, CDC42BPB, CENPB, CERS2, CFB, CHMP4B, CHPF2, CIC, CLCN7, CLPTM1, CLUH, CMTR1, CNOT12, COL18A1, CTDSP1, DLST,
DNM2, DVL3, EIF4G1, ENG, ERF, F11, F2, F7, FAM120A, FGA, FGB, FGL1, FLII, FTCD, FURIN, GAA, GAK, GALNT2, GANAB, GATAD2A, GCN1, GLUD1, GLYCTK, GRINA, GRN,
H6PD, HDLBP, HIRA, HNRNPL, HNRNPUL1, IGF2R, IL13RA1, INF2, INPPL1, INTS1, ISY1-RAB43, ITIH1, ITIH3, KDM5C, KHNYN, KHSRP, KIAA2013, LAMB2, LAMP1, LASP1, LRP1, LRP5, LRRC59, MAPKAPK2, MAT1A,
MGAT1, MGAT4B, MINK1, MLEC, MOGS, MST1, MYH9, MYO1C, MYO9B, NACC1, NAGLU, NCOR2, NDST1, NECTIN2, NFE2L1, NID1, NOMO1, NOMO2, NOP9, NPLOC4, NUCB1, OAF, OGFR, P4HB, PACSIN2,
PAH, PBX2, PCK2, PCNX3, PCYT2, PDIA4, PHRF1, PIEZO1, PLCB3, PLEKHM2, PLXNB2, PLXND1, PNPLA6, POR, PPP6R1, PRKCSH, PROC, PRRC2A, PXDC1, RAB35, RAB5C, REXO1, RRBP1, RUSF1, SBNO2,
SCAF1, SDF4, SEC16A, SEC16B, SEC61A1, SELENON, SELENOP, SEPTIN9, SERPINA1, SERPIND1, SERPINF2, SLC12A4, SLC38A10, SLC39A14, SLC39A7, SLC4A2, SMG5, SNX33, SRCAP, STRN4, SUPT6H, SURF4, SZRD1, TAOK2, TBC1D2B,
TBC1D9B, TGFBR2, TGOLN2, TJP2, TLN1, TM9SF4, TMBIM1, TMEM214, TMEM259, TMEM63B, TNS3, TPCN1, TRAF7, TRIM28, TRIP10, TTYH3, U2AF2, UBR4, UPF1, WDR1, WDR81, XAB2, ZC3H7B, ZDHHC5, ZSWIM8
